Organism: Homo sapiens
Source: Enrichr library ARCHS4 TFs Coexp
Set type: genes whose expression correlates most with the named gene across public RNA-seq samples
Resource: http://amp.pharm.mssm.edu/archs4

Genes (299):
ABL1, ACIN1, AHCY, AKT1, AKT1S1, AKT2, AL589743.1, ALYREF, ANAPC2, ANKRD52, ANP32A, AP1B1, AP3D1, APH1A, ARFGAP1, ARHGDIA, ATAD3A, ATF4, ATN1, ATP13A1, ATXN2L, ATXN7L3, AXIN1, B4GALT2, BAG6,
BLTP2, BOP1, BRD2, BSG, BTBD2, CAD, CAPN15, CARM1, CCAR2, CCDC85C, CDK16, CDT1, CENPB, CERS2, CHAF1A, CHERP, CHTF18, CHTF8, CIC, CIZ1, CLUH, CNOT3, CPSF1, CPSF7, CSNK1E,
CSNK1G2, CTDNEP1, DAZAP1, DCAF15, DDX11, DDX54, DHX37, DHX38, DNM2, DUS1L, DVL1, E2F1, E2F4, EDC4, EEF1G, EEF2, EIF3B, EIF3C, EIF3G, EIF4G1, EIF4H, EIF5A, EMD, ENTR1, ERF,
ESPL1, FASN, FBRS, FBRSL1, FBXL19, FKBP4, FOXK2, FOXM1, FUS, FZR1, GANAB, GATAD2A, GCN1, GIT1, GLYR1, GNB2, GSK3A, GTF3C1, H1-10, H2AX, HCFC1, HDGF, HIRA, HNRNPAB, HNRNPL,
HNRNPUL1, HNRNPUL2-BSCL2, ILF3, INCENP, INO80E, INPPL1, INTS1, IPO4, IRAK1, IRF2BP1, KDM5C, KHSRP, KIFC1, KLF16, KLHL17, KMT2B, KMT2D, LARP1, LDB1, LMNB1, LMNB2, LONP1, LRFN4, LRP3, LRRC45,
LZTS2, MAP2K2, MBD3, MCM2, MCM3AP, MDC1, MEN1, MGAT4B, MOGS, MTA1, MTA2, MYBBP1A, MYBL2, NACC1, NCAPD2, NCLN, NDOR1, NELFB, NEURL4, NOC2L, NOMO1, NOP14, NOP9, NT5DC2, NUP188,
NUP205, NUP210, PABPC4, PAQR4, PBX2, PCNX3, PES1, PFKL, PGAM5, PIEZO1, PIK3R2, PKD1P1, PKMYT1, PKN1, PKN3, POLD1, POLE, POLG, POLRMT, POM121, PPP1R14B, PPP1R9B, PPP5C, PPP6R1, PRKCSH,
PRMT1, PRPF19, PRPF8, PRR12, PRRC2A, PRRC2B, PSMD3, PTBP1, PTGES2, PTOV1, PTPA, RAB1B, RABL6, RAC3, RAD23B, RAI1, RANGAP1, RAVER1, RBM42, RCC1, RCC2, RECQL4, REPIN1, REXO1, RHOT2,
RNF187, RNF40, RP11-958N24.1, RPL23AP42, RPL29, RPL7A, RPL8, RPS17, RPS2, RPS2P5, RPS6KA4, RUSF1, SAPCD2, SART1, SBF1, SCAF1, SCRIB, SDF4, SEC16A, SENP3, SEPTIN9, SETD1A, SF1, SF3A1, SF3A2,
SF3B2, SF3B3, SH3GLB2, SLC1A5, SLC25A10, SLC2A4RG, SLC4A2, SMARCD1, SMARCD2, SMG5, SMPD4, SND1, SNRNP200, SNRNP70, SNRPA, SPINDOC, SRCAP, SREBF2, SRM, SRRM2, SRRT, SSRP1, STK11, STRN4, STUB1,
SUPT5H, SUPT6H, SYMPK, SZRD1, TAF15, TAOK2, TBC1D10B, TBC1D9B, TCF3, TCOF1, TELO2, TFDP1, THOP1, TKT, TMEM250, TMEM259, TNPO2, TOMM40, TRAF7, TRAP1, TRIM28, TRRAP, TTLL12, UBA1, UBE2M,
UBE2S, UBQLN4, UBTF, UPF1, USF2, USP19, USP5, VARS1, WDR5, WIZ, XAB2, XRCC3, YBX1, ZBTB12, ZC3H7B, ZMYND19, ZNF282, ZNF316, ZNF512B, ZNF598, ZNF703, ZNF768, ZNF777, ZNF865

Gene set: MAZ human tf ARCHS4 coexpression
